GO term: plus-end-directed microtubule motor activity
Species: Homo sapiens
Database: Gene Ontology annotations
Description: A motor activity that generates movement along a microtubule toward the plus end, driven by ATP hydrolysis.
Identifier: GO:0008574
Synonyms: ATP-dependent microtubule motor activity, plus-end-directed; ATP-dependent plus-end-directed microtubule motor activity; microtubule motor activity, plus-end-directed; plus-end-directed ATP-dependent microtubule motor activity
Parent terms: is a microtubule motor activity
Aspect: molecular function
Evidence codes: IBA biological aspect of ancestor; IDA direct assay; IEA electronic annotation; ISS sequence or structural similarity; NAS non-traceable author statement; TAS traceable author statement

Genes annotated directly (13):
- KIF3B (kinesin family member 3B): enables, TAS PMID:7559760
- KIF5C (kinesin family member 5C): enables, IBA; IEA
- KIF19 (kinesin family member 19): enables, ISS; IEA
- KIF20B (kinesin family member 20B): enables, IDA PMID:12740395
- KIF18A (kinesin family member 18A): enables, IDA PMID:17346968; IBA
- KIF16B (kinesin family member 16B): enables, IDA PMID:15882625; IBA
- KIF1A (kinesin family member 1A): enables, IEA; ISS; IBA
- KIF15 (kinesin family member 15): enables, ISS
- KIF1B (kinesin family member 1B): enables, IDA PMID:16225668; IEA; IBA
- KIF21A (kinesin family member 21A): enables, IDA PMID:24120883
- KIF14 (kinesin family member 14): enables, ISS; IEA
- KIF5A (kinesin family member 5A): enables, IEA; IBA
- KIF3A (kinesin family member 3A): enables, TAS PMID:16298999

Genes annotated directly: enables, IBA (6):
KIF18B, KIF1C, KIFC2, KIF5B, KIF11, KIF17

Complexes and other annotated entities (2):
- Cortical microtubule stabilization complex, KANK2 variant: enables, NAS PMID:28491287
- Cortical microtubule stabilization complex, KANK1 variant: enables, NAS PMID:28491287
